Set: T-Lymphocytopenia
Species: Homo sapiens
Database: Enrichr library Rare Diseases AutoRIF Gene Lists
Set type: genes associated with a disease
Resource: https://amp.pharm.mssm.edu/geneshot/

Genes (82):
ADA, AFP, APC, ARHGEF1, ART1, ATM, BCL6, C3, CCL21, CCL5, CCR5, CCR7, CD14, CD19, CD27, CD28, CD34, CD38, CD3G, CD4, CD40, CD44, CD69, CD70, CDA,
CEACAM5, CFTR, CGN, CIC, CTLA4, CXCL12, CXCL8, CXCR4, DCK, DCLRE1C, DOCK2, FAS, FASLG, FOXP3, FRY, FYN, G6PC3, GATA2, GPI, HP, ICAM1, ICOS, ICOSLG, IL10, IL2,
IL21, IL21R, INHA, ITK, KIR2DL3, KIT, LCK, MAGT1, MAL, MKI67, MMAB, NODAL, PIK3CD, PIP, PML, PNP, RAC1, RAG1, RAG2, REL, RHO, SAG, SOD1, SRI, THY1,
TLR3, TLR5, TLR7, TLR9, TNF, UNC119, ZAP70
